Gene list: NCIH2030
Species: Homo sapiens
Database: Harmonizome dataset CCLE Cell Line Gene Expression Profiles
Description: disease: adenocarcinoma; non-small cell lung cancer (lung primary) (Cell Line Ontology, CLO_0008041)
Set type: cell line
Association: gene-cell line associations by differential expression of gene across cell lines
Measurement: gene expression by microarray

High expression (330):
FGB, CPS1-IT1, PSORS1C1, FBXL9P, TUBG1, AP2B1, TK2, KIAA0586, NIT1, LANCL1, CFLAR-AS1, NOP10, PARD6A, CKLF, RSPRY1, TOMM40L, CT62, FGG, MON1B, RPE, NDUFB3, CIAO2B, ZFYVE19, NOL3, FGF11,
TMEM170A, GMPR2, ZFY, TMEM121, LOC401052, FKBP10, METTL21A, SYCE1L, AGBL5, MPV17, DYNC1H1, SPG7, EIF2B4, ACD, LOC541472, TBX18, GYS2, TLE6, COL4A3, STAT3, GPR135, SUN3, OST4, BMP5, FLJ45513,
GPR37, LOC100506082, TADA2A, URB1-DT, PLLP, EXOSC6, WDR59, ASCC1, MBLAC1, TRIP11, SLC38A10, TTC31, NPLOC4, GTSE1-DT, FOXC2, FHOD1, RAD51D, CHRNB1, CBLN3, ANGPTL4, IDH1-AS1, LOC100506870, PCDHB2, CMTM3, VTI1B,
NEGR1, PCDHGA1, PDE8A, ARL2BP, RSPO3, NDUFS2, PGBDF, OXLD1, IFI27L2, PECR, CENPT, FBXO27, PALS1, PHF20, FGA, EDC4, H2BC1, NAGS, UNC45A, C11orf71, LOC100507547, CFLAR, PARP3, WDR35, MYO19,
NR2E3, DUSP19, LRRC28, TRIM46, GALE, DPM3, CNFN, PDPR, TP53BP1, PIP5K1A, ZKSCAN3, PPOX, DDAH2, NNMT, MLX, UFC1, CIB1, C16orf46, C19orf73, ZFPM1, CDK2AP2, FOXL1, DYNC1LI2, L3HYPDH, GFOD2,
F2RL2, DNAJC27-AS1, LGSN, CYP24A1, TUBG2, DAD1, CUL7, CNEP1R1, HSCB, CHMP1B, SLC30A4, ZNF839, DRC10, MT4, USP21, CAVIN2, PRRT1, CCHCR1, CITED4, CXXC1, CCL2, BTN2A1, SIPA1, GGT7, ADRA1B,
TTC32, FXYD7, PFDN2, PTP4A1, METTL17, PEX12, SCAND2P, HELZ2, USB1, DPAGT1, BBS4, NFKB2, GLA, CPS1, DLGAP5, NAE1, STK31, CYP26B1, PDE1A, RFWD3, RPS4Y1, GRB14, BABAM2, KLHL36, MAP3K20,
DEDD, HDDC3, BUB1, VPS4A, CNKSR2, SPX, TLCD5, TRIM6, TMEM169, FGD6, MC5R, CYP27B1, CFAP418, GCNT2, LOC100506125, C22orf23, LINC00901, SAMD4A, LRP10, ITGA10, COMMD1, GEMIN6, ASPSCR1, NMB, PLEKHG4,
GUCY1A2, GTPBP6, RNF167, ACACA, GMFB, HSD17B8, OAZ2, JKAMP, PFKP, PSMB3, SNX14, SYCE3, FAM50B, DOCK4, FBXO6, TAGLN2, TRIP10, KNL1, C11orf86, B3GALT4, HSD3B7, MRPL1, METTL3, CMIP, PCDHA6,
PEX39, LOC100505942, ZC2HC1C, AATF, CAPS2, LOC100129620, NDUFB1, SLC4A3, LOC100506286, MBTPS1, HYAL3, IWS1, UPK1A, TRAV13-2, NEMF, MUS81, NIPA1, THSD7A, ARFRP1, FXYD1, ATF2, SNCB, COASY, CDAN1, CMC2,
NFAT5, MAP2, HIKESHI, GPR27, NR4A2, CPSF2, ULBP1, FLJ41757, AKAP17A, POU5F1P3, PSMB5, TCEAL1, CNNM1, PXDNL, CDKN3, PNPLA6, ADAT1, PITPNC1, KLHDC9, VARS2, LOC100289098, ZBTB25, SLC50A1, RHOV, HMOX1,
ATG9A, CREM, NAXE, AKAP5, CDH4, ISCA2, KLRC4, PCDHB6, CLEC1B, HIRIP3, KLHL27, CENPO, WDR20, LYSET, KYNU, MRPL15, VWA5A, OR1Q1, THAP11, GTF2A1, APOA2, UTRN, OSGIN1, ELANE, NR2C1,
CHD8, ZGPAT, KLRC3, NFU1, NLN, SCAND1, RGS20, ATP6V1E2, KIAA0319, THSD4, RERGL, SHC1, SMOC1, DQX1, COL4A4, BASP1-AS1, UBASH3B, KRTCAP2, MIA2, ZNF319, LOC100630918, ZNF354C, PIP4K2B, RNASE4, OR1G1,
GPR137, DDX52, COMMD4, MIR1915HG, TMEM200B

Low expression (303):
SET, SMARCA4, SLC5A10, RBM18, UBAC1, ZBTB33, SLC30A9, PPP1R3A, TSC1, ERP44, CRLS1, LOC643733, ENOX2, RPL15, PEBP1, SESN2, CNBP, REG3G, TIGD4, TASP1, GPCPD1, TRAPPC8, FASTKD5, FAM217A, NUFIP2,
ZNF619, TSTD2, OGFOD3, DUS1L, C1QTNF4, TRAF6, EEIG1, SEMG2, CHID1, FAM9B, ABITRAM, ZNF706, PSAT1, GAB2, SEC16A, U2SURP, IQCB1, FN3KRP, ZNF416, REXO4, RABL6, MAOB, FOXK2, LHCGR, ZNF266,
ATG4B, PUDP, ABCB7, ABHD13, ZBTB34, USP9X, SP2, ALDH1L1, MED4, PRSS21, ZNF189, CATSPERB, GRSF1, CCL8, TRIM61, RAB40B, CARD18, MTIF3, SFTA2, ZNF664, MICU2, DGKZ, RNF138, TTC17, ZNF765,
DDX31, CYP2E1, RAD23B, SLC35B3, SAP18, AMER1, ECH1, ZBTB43, ZNF419, SPAG6, MFAP4, LOC100506571, TRMO, DCAF10, RAP2A, H3C8, TBL1X, GALR2, ZNF639, TEX10, ABHD17B, HSPB2, METTL15, KDM2B, MIGA2,
RAB14, CRP, FUBP3, KDM3B, CNOT2, TMEM250, SNAPC4, NDUFB11, POU2AF2, TBC1D13, RABL3, PHLPP1, GRHL2, CSNK1D, PTGDS, PER3P1, CYCS, ZNF124, PSMC2, SSBP3, PTGR3, GPS1, PARP6, SLC41A3, TMOD4,
WDR45B, METTL9, SETD1B, HSPA5, SNX5, NOL8, MBNL2, MED22, GAK, OGA, ENTR1, FBXO25, ADIPOR2, FAM184B, SPOP, TJP2, OGT, OIT3, API5, GUF1, TRMT10A, RNF148, HSDL2, C11orf58, DOLPP1,
GJA3, RNF20, ZNF547, ZNF789, TAS2R4, ZMYND19, LYZ, CACYBP, ING1, MYCT1, LOC286437, NACAD, USPL1, LOC285692, LOC100131655, CRNKL1, ZNF234, TBCD, GAPVD1, USP20, NXF3, WFDC12, HTR1F, ZNF551, ZNF655,
ZNF264, PARG, ESF1, SNX30, TKTL1, LRRC8A, SSBP2, PAN3, CYP2W1, ARGLU1, SLU7, ACP3, GIMAP4, FBRSL1, ZNF669, BRAF, SLC71A2, STK24, RABGAP1, SLC38A11, PPP6C, ALG3, BFSP2, LOC100506548, FLJ21369,
CXXC5, TAF1, FOXA2, DLG1, C9orf78, HEXD, CEP162, ZCCHC3, MTURN, MED13L, TOMM20, ZNF133, SLC9A9, STAT5A, VWCE, ZNF134, OPA1, HAPLN4, GRID2, PROSER1, KIR3DL1, PRKX, SCGB2A1, INO80C, ZNF304,
SHLD1, MGC16142, USP12, SUPT20H, C14orf39, NR5A1, LMO4, SMC5, CD5, DCUN1D2, GIT1, DNAI7, CHADL, ZNF10, RBMX, DRAM2, ZCCHC7, LRTM3, NARF, LARGE1, DIS3, RNASEH2B, ZNF548, FASN, EIF2S2,
NDUFA8, COP1, DCAF12, MGC45800, ZNF148, TNFSF13B, LOC389906, MGME1, NIM1K, NIPSNAP3A, LOC284395, DYRK4, NR1D2, LRRCC1, PLEKHG6, LRRC39, CIMAP1C, ZNF331, DNAJB8-AS1, GATA5, PRRC2B, TRIM33, GATD1, GNPDA2, NAPB,
FERRY3, POLR3F, UTP25, HOATZ, C1orf105, ANGEL2, PHF8, C9orf85, HCRTR2, LINC01550, KAT14, FPGS, GBP6, ST8SIA2, RBM26-AS1, ZNF670, CRBN, IVD, MIPEP, TIAL1, MPV17L, PHF12, EQTN, IPPK, GZF1,
SYT5, DGLUCY, FEM1C
